Organism: Mus musculus
Source: Gene Ontology annotations
Aspect: biological process
Evidence codes: IEA electronic annotation; ISO sequence orthology; ISS sequence or structural similarity; NAS non-traceable author statement

Genes annotated directly (8):
- Aurkb (aurora kinase B): involved in, NAS PMID:17956729
- Cdca8 (cell division cycle associated 8): involved in, NAS PMID:17956729
- Kat2b (K(lysine) acetyltransferase 2B): involved in, ISS; IEA; ISO
- Hnrnpu (heterogeneous nuclear ribonucleoprotein U): involved in, ISS; IEA; ISO
- Becn1 (beclin 1, autophagy related): involved in, IEA; ISO
- Birc5 (baculoviral IAP repeat-containing 5): involved in, NAS PMID:17956729
- Incenp (inner centromere protein): involved in, NAS PMID:17956729
- Kat5 (K(lysine) acetyltransferase 5): involved in, ISS; IEA; ISO

Complexes and other annotated entities (1):
- Chromosomal passenger complex: involved in, NAS PMID:17956729

GO term: positive regulation of attachment of mitotic spindle microtubules to kinetochore
Any process that activates or increases the frequency, rate or extent of attachment of spindle microtubules to kinetochore involved in mitotic sister chromatid segregation.
Identifier: GO:1902425
Synonyms: positive regulation of attachment of spindle microtubules to kinetochore involved in mitosis; positive regulation of attachment of spindle microtubules to kinetochore involved in mitotic sister chromatid segregation; positive regulation of attachment of spindle microtubules to mitotic chromosome; up regulation of attachment of spindle microtubules to kinetochore involved in mitosis; up regulation of attachment of spindle microtubules to kinetochore involved in mitotic sister chromatid segregation; up regulation of attachment of spindle microtubules to mitotic chromosome
Parent terms: is a positive regulation of attachment of spindle microtubules to kinetochore; is a regulation of attachment of mitotic spindle microtubules to kinetochore
Regulates: positively regulates attachment of mitotic spindle microtubules to kinetochore
Child terms with annotated genes: positive regulation of lateral attachment of mitotic spindle microtubules to kinetochore (1)
